# growth hormone insensitivity syndrome with immune dysregulation 2

Organism: Rattus norvegicus
Source: Alliance of Genome Resources disease annotations
Evidence codes: IEA electronic annotation

A syndrome that is characterized by short stature due to insensitivity to growth hormone and that has material basis in heterozygous mutation in the STAT5B gene on chromosome 17q21.

Associated genes (1):
- Stat5b (signal transducer and activator of transcription 5B): implicated via orthology, IEA based on STAT5B (Hsa)

Identifier: DOID:0080837
Synonyms: GHISID2; growth hormone insensitivity syndrome with immune dysregulation 2, autosomal dominant; growth hormone insensitivity with immune dysregulation 2; growth hormone insensitivity with immune dysregulation 2, autosomal dominant
Parent terms: is a autosomal dominant disease; is a Growth Hormone Insensitivity with Immune Dysregulation
